Organism: Sus scrofa
Source: Gene Ontology annotations
Aspect: biological process
Evidence codes: IBA biological aspect of ancestor; IEA electronic annotation

Genes annotated directly (3):
- NAPB (NSF attachment protein beta): involved in, IBA
- NSF (N-ethylmaleimide sensitive factor, vesicle fusing ATPase): involved in, IEA
- NAPA (NSF attachment protein alpha): involved in, IBA

GO term: SNARE complex disassembly
The disaggregation of the SNARE protein complex into its constituent components. The SNARE complex is a protein complex involved in membrane fusion; a stable ternary complex consisting of a four-helix bundle, usually formed from one R-SNARE and three Q-SNAREs with an ionic layer sandwiched between hydrophobic layers.
Identifier: GO:0035494
Parent terms: is a protein-containing complex disassembly; part of vesicle-mediated transport
